Prdm15 (PR domain containing 15)
Mus musculus, UniBind robust binding sites

Method: ChIP-seq peaks with a well-placed motif match, within 1000 bases of a transcription start site; from most of the collection's experiments

Genes with a site, most supported first (1754):
Kansl3, Actr3, Pigm, Cited2, Slc16a7, Spred2, Mnt, Coasy, Smarcd2, Afmid, Tk1, Foxk2, Cpsf3, ENSMUSG00000062352, Foxn3, Cdyl, Unc5a, Tut7, ENSMUSG00000114354, Ssbp2, Scamp1, Zmiz1, Gm47920, Pcdh9, Mycbp2,
Rap2a, Ctnnd2, Kcnj4, Prickle1, Nfkbiz, Lnpep, Flywch1, Gm16275, Notch3, Rgl2, Sos1, Zfp521, Cxxc5, Sema6a, Sgms1, Sgms1os1, Kif16b, Zfp704, Spry1, Gm42922, Maml3, Plch1, Rprd2, Wwp1, Bag1,
Chmp5, Ptpn3, Eps15, Faah, Arid1a, Casz1, Kcnab2, Nphp4, Apbb2, Cux2, Ubc, Gm10382, Cux1, Foxk1, Plekha8, Tead1, ENSMUSG00000085945, Insr, Pofut3, Cenpu, Ints10, Large1, Adgrl1, Wwox, Zcchc14,
Gm27030, Usp2, Zfp609, Usp3, Gpc4, Arx, Zmym3, Pgk1, Nhs, Trpa1, Crispld1, Gm16070, Adgrb3, Gm9884, Gm37906, Prim2, 1700001G17Rik, Zfp451, Mir5103, ENSMUSG00000102336, Sema4c, ENSMUSG00000087589, Tbc1d8, Tex30, Gulp1,
Inpp1, Gm16581, Gm11599, Klf7, Pikfyve, Idh1, Kansl1l, Ttll4, Gm16582, Zfand2b, Gmppa, Epha4, Gm28386, Pid1, Trip12, Ecel1, Ugt1a1, ENSMUSG00000101522, Mab21l4, Pam, Kdsr, Ralb, Gm27184, Tmem185b, Dpp10,
Mgat5, Cxcr4, Gm37283, ENSMUSG00000076287, Srgap2, Fam72a, Elk4, Pik3c2b, Zbed6, Zc3h11a, Rabif, Elf3, Tmem9, Ddx59, 9230116N13Rik, ENSMUSG00000097448, Crb1, 4933436E23Rik, Niban1, ENSMUSG00000080950, ENSMUSG00000100702, Rnasel, C230024C17Rik, Gm25336, 4930523C07Rik,
ENSMUSG00000104111, Gm26685, Dcaf6, Pcp4l1, B4galt3, Dedd, Arhgap30, Vangl2, Igsf8, Tagln2, Drc8, Pycr2, Trp53bp2, ENSMUSG00000073482, Susd4, Gm52958, 1700007P06Rik, Gm15509, Kcnk2, ENSMUSG00000104507, Flvcr1, Tatdn3, Nsl1, Gm10516, Gm37055,
A330023F24Rik, Gm16897, Ccdc170, Cnksr3, Ginm1, B430219N15Rik, Samd5, Fbxo30, ENSMUSG00000097007, Reps1, Perp, Gm48546, Slc18b1, Nt5dc1, Ccn6, Mfsd4b3-ps, Smpd2, Ppil6, Foxo3, Slc35f1, Gja1, Micu1, Nodal, Ank3, Gm33979,
Gm48023, Cisd1, Ipmk, ENSMUSG00000112789, Derl3, Chchd10, Pofut2, Gm10941, Madcam1, Tpgs1, Cdc34, Gzmm, Arhgap45, Gamt, Diras1, Gm16099, Sgta, Map2k2, Pias4, Dapk3, Celf5, BC025920, Appl2, Rfx4, Lta4h,
Ndufa12, ENSMUSG00000112544, Acss3, Csrp2, Gm28592, Caps2, Ptprr, Gm15910, Gm47972, Ctdsp2, Agap2, Dtx3, Lrp1, Nab2, ENSMUSG00000040195, Timeless, Cdk2, Dgka, Rdh5, ENSMUSG00000040540, Limk2, Slc35e4, Lif, Thoc5, Rhbdd3,
Xbp1, Ccdc117, Pgam2, Upp1, Fbxo48, Eldr, Pno1, Dnaaf10, Bcl11a, Rps27a, Clhc1, Gm12091, Nprl3, Kcnip1, Ccng1, Gabrg2, Mgat1, Gfpt2, Maml1, Zfp879, Nhp2, N4bp3, D930048N14Rik, Mir7671, Acsl6,
Slc36a1, Galnt10, Zfp692, Flcn, ENSMUSG00000087249, ENSMUSG00000088950, Rasd1, Alkbh5, Shmt1, Ulk2, Ndel1, Efnb3, Wrap53, Trp53, Senp3, Tnfsf13os, Tnfsf13, Kctd11, Mir6924, Slc2a4, Ctdnep1, Elp5, ENSMUSG00000105100, Eno3, Gm12319,
Camta2, Ggt6, Rph3al, Vps53, Fam222b, Rab34, Proca1, Slc13a2, Asic2, Cct6b, Zfp830, E230016K23Rik, Lhx1, Lhx1os, Akap1, Tom1l1, Spag9, Itga3, ENSMUSG00000085992, Slc35b1, Gm29477, ENSMUSG00000085578, 4833417C18Rik, Gm37179, Atp5mc1,
Sp6, Scrn2, Cdk12, Erbb2, Krt19, Hap1, Acly, Rab5c, Naglu, Hsd17b1, Psmc3ip, Vps25, Tmem106a, Rundc3a, Gm11627, Efcab15, Taco1, ENSMUSG00000085255, Axin2, Cdr2l, Kctd2, Atp5pd, Nt5c, Syngr2, Gm20708,
Gm11762, Baiap2, Gm11767, Reno1, ENSMUSG00000043993, Mir7236, Fn3krp, Rab10, Wdcp, Gm40271, Lratd1, Lpin1, Greb1, E2f6, Tmem18, Sh3yl1, Acp1, Efcab10, Atxn7l1os2, Scin, Strn3, Heatr5a, Nfkbia, Nkx2-1, Gemin2,
Klhl28, Togaram1, Pole2, Gm47545, Gm18030, Arid4a, 3110056K07Rik, Dhrs7, Kcnh5, ENSMUSG00000073000, AI463170, Rab15, Tmem229b, Slc8a3, S2bpcox16, Synj2bp, Gm17191, ENSMUSG00000091947, Pcnx1, Rgs6, Gm26571, Syndig1l, Prox2, Rps6kl1, ENSMUSG00000103301,
Gstz1, Pomt2, Sptlc2, Ttc8, 1700064M15Rik, Nrde2, Gm48296, Ttc7b, Gm7143, Glrx5, ENSMUSG00000113722, Bcl11b, Eml1, Evl, Gm16596, Lbhd2, Zfyve21, Xrcc3, Aspg, Ighv1-49, ENSMUSG00000106239, Gdi2, ENSMUSG00000053499, Gm9742, Gpr137b-ps,
Gpr137b, Gm30893, Cdk13, H2ac14-ps, ENSMUSG00000105238, H2bc14, 4930557F10Rik, 4930586N03Rik, ENSMUSG00000087276, Tubb2b, Ppp1r3g, Tfap2a, Gm47067, Gm48107, Gm48188, Gcnt2, Tmem170b, Edn1, Phactr1, Sirt5, 5033430I15Rik, Atxn1, Kif13a, A930002C04Rik, Id4,
Wnk2, Sema4d, Gm2762, Mxd3, Caml, Gm47071, Slc25a48, 1700066J03Rik, Gas1, Gm48488, ENSMUSG00000061330, ENSMUSG00000110393, Zfp874b, ENSMUSG00000051805, Gm55122, Tmem167, Xrcc4, Gm29540, Ap3b1, Gm9776, Gm32351, Gm8712, Ankdd1b, Gm48050, Ccdc125,
Kdg4, Pik3r1, Pde4d, Mier3, ENSMUSG00000074650, Gm20241, Ptprg, Nr1d2, Ap3m1, Adk, Zfp503, C130012C08Rik, E330034G19Rik, Gm26660, Gm32307, Ppif, Hesx1, Prkcd, Gprin2, Sncg, Mmrn2, Gm49024, Wapl, ENSMUSG00000115007, Naa30,
Parp2, Rpph1, Pip4p1, Mettl17, Zfp219, Gm49086, Ajuba, Psmb11, Acin1, 1700123O20Rik, Bcl2l2, Gm20521, Efs, Pck2, Irf9, Dhrs1, Nop9, Adcy4, Nfatc4, Nynrin, Gm48934, Zmym5, 2410022M11Rik, Zmym2, Cryl1,
Tnfrsf19, 9630015K15Rik, Fbxo16, Zfp395, Gm48449, Pnoc, Elp3, Adra1a, Bnip3l, Ebf2, Stc1, ENSMUSG00000114833, Tnfrsf10b, Rhobtb2, Sorbs3, Xpo7, Esd, Gpalpp1, Nufip1, Tsc22d1, Dnajc15, Pcdh8, Tdrd3, Slain1, ENSMUSG00000093192,
Ednrb, Gpc6, Sox21, Sox21os1, Tm9sf2, ENSMUSG00000085615, Gm5089, Ghr, Rimoc1, Gm2093, Oxct1, ENSMUSG00000087221, Dab2, Gm8139, Fbxl7, Gm32618, Vps13b, Gm34150, ENSMUSG00000115848, Rims2, Oxr1, ENSMUSG00000097232, Sybu, Trps1, Mir1907,
Sntb1, Ntaq1, ENSMUSG00000097493, Lratd2, Gm37947, Myc, ENSMUSG00000099295, Trappc9, Chrac1, Eef1d, Tigd5, Grina, Oplah, Foxh1, Gpt, Slc33a2, Zfp647, Myh9, Gga1, Mir6956, Maff, Tef, Gm17597, Pheta2, Gm20324,
Serhl, Cyb5r3, Gm49463, Atxn10, Cpne8, ENSMUSG00000109770, Ano6, ENSMUSG00000097643, Nckap5l, Dip2b, Smagp, AU021063, Krt80, Mir1941, Rarg, Slc61a1, Hoxc13, Naa60, Gm20695, Anks3, Dnaaf8, Usp7, Tmem191, Rps2-ps7, Abcf3,
Gm15760, Fam131a, Polr2h, Ephb3, Liph, Igf2bp2, Etv5, Il1rap, Fgf12, Mb21d2, Gm49731, Tnk2, Hacd2, ENSMUSG00000116840, ENSMUSG00000086324, Adprh, ENSMUSG00000097576, Naa50, Atp6v1a, Rmp64, Tagln3, Robo1, Gm49226, Tiam1, Gm49708,
Gm49709, Paxbp1, 4931406G06Rik, Gm37016, Tmem50b, Cbr1, Morc3, ENSMUSG00000116927, Ripply3, Kcnj6, Lca5l, Fam3b, Prdm15, Arid1b, Pde10a, Slc22a3, Zfp52, 9330136K24Rik, Zfp13, Gm7912, Flywch2, Meiob, Mrps34, Eme2, Jpt2,
Unkl, Chtf18, Rpusd1, Mettl26, Crebrf, Smim29, ENSMUSG00000116884, Stk38, Trp53cor1, Cpne5, Zfand3, Gm50019, Gm50218, Ephx3, Akap8, Cyp4f39, Kank3, Ndufa7, Rps28, Rps18, Vps52, H2-K1, Hsd17b8, Slc39a7, Rxrb,
Gm20427, Pbx2, Fkbpl, Dxo, Whr1, C2, Gm20547, Ddah2, Ltb, Mir6973a, H2-Q3, Cchcr1, Tcf19, Ppp1r18, ENSMUSG00000087443, Gm16279, H2-T5, ENSMUSG00000092239, Gabbr1, Cenpq, Mmut, 1700071M16Rik, Gm17080, Slc29a1, Mymx,
F630040K05Rik, Ttbk1, Ptk7, Pex39, Gm15556, Foxp4, Satb1, Shd, Stap2, Mpnd, Sema6b, Plin3, Ptprs, Safb2, Safb, Gm49888, Tnfsf9, Gm11110, Mtcl1, L3mbtl4, ENSMUSG00000117053, Myl12a, Gm49909, Ypel5, Memo1,
Birc6, Gm26124, Cdc42ep3, Galm, Six3os1, ENSMUSG00000098323, ENSMUSG00000099332, Jcad, ENSMUSG00000063087, Mkx, ENSMUSG00000117356, Esco1, Cabyr, Gm10036, Dsg2, Rnf125, Slc39a6, Elp2, ENSMUSG00000100320, Gm50399, Pcdhb13, Pcdhgb1, Pcdhga4, Pcdhga9, Gm26672,
Pcdhga11, Rnf14, Gm23205, Mcc, Trim36, ENSMUSG00000103616, Ticam2, Cdo1, Dmxl1, Zfp608, Gm4221, Bvht, Nars1, Nedd4l, ENSMUSG00000114210, Dcc, Mapk4, Gm9925, Smad7, Gm20544, Pard6g, Ctdp1, Cndp1, Cndp2, Mrpl21,
Ighmbp2, Gstp2, ENSMUSG00000097233, Pcx, Top6bl, Rbm4b, Cd248, LOC132660285, Ovol1, ENSMUSG00000117861, Fam89b, Scyl1, Cdc42ep2, Cdca5, Zfpl1, Ppp2r5b, Ehd1, Gm14963, Pygm, Esrra, Spindoc, ENSMUSG00000099923, Rtn3, Atl3, Lgals12,
Stx5a, Tex54, Taf6l, Fads2, Syt7, Ddb1, Tkfc, Tmem132a, Fam111a, Gna14, Trpm6, Dock8, Pum3, Cdc37l1, Rcl1, Prkg1, Pten, Hectd2, A330032B11Rik, Cep55, ENSMUSG00000069554, Hells, Cyp2c52-ps, Mms19, Ubtd1,
Dnmbp, Mir6405, Tlx1os, Lbx1, Nfkb2, 4833438C02Rik, Gm24610, As3mt, Slk, Cfap43, Acsl5, Tcf7l2, Afap1l2, Fhip2a, B230217O12Rik, Trub1, Gfra1, Nmt2, Cdnf, Msantd7, Hspa14, Camk1d, Upf2, Gata3, ENSMUSG00000025783,
Gata3un, Sfmbt2, Pter, Trdmt1, Stam, Stamos, Cacnb2, ENSMUSG00000075525, Arl5b, Nsun6, Arhgap21, Acbd5, Stpg3, Cysrt1, Bmyc, Ubac1, Notch1, Brd3os, Brd3, Rxra, Ralgds, Ddx31, Gtf3c4, Dync2i2, Set,
Zdhhc12, Kyat1, Dolpp1, Abl1, Gm13427, Eeig1, Fpgs, Cntrl, Lhx2, Ppp6c, Zeb2, Zeb2os, ENSMUSG00000098566, Acvr2a, Stam2, Psmd14, Csrnp3, Gad1, ENSMUSG00000085439, Hoxd3, Sestd1, Dnajc10, Nckap1, Gm13684, Selenoh,
Pex16, Slc35c1, Iftap, Rag1, Hipk3, Qser1, Mpped2, Kcna4, Bdnf, Gm45346, Slc12a6, Arhgap11a, Meis2, Ccdc32, Rpusd2, Rad51, Map1a, Ckmt1, ENSMUSG00000081219, Slc30a4, Astl, Tmem87b, ENSMUSG00000103532, Slc20a1, Gm56350,
Dnaaf9, Pank2, Lrrn4, Pak5, Jag1, Btbd3, Kif16bos, Gm11687, Dtd1, Naa20, Nkx2-4, 6430503K07Rik, Gm14125, Scrt2, Ccm2l, Hck, Spag4, Phf20, Dlgap4, Gm14169, Ndrg3, Actr5, Dhx35, Lpin3, Gm16751,
Chd6, Gm45447, Ptprt, 9430021M05Rik, Srsf6, Ift52, Fitm2, ENSMUSG00000053353, Zswim1, Ptgis, Gm14321, Gm52960, Gm25214, Gcnt7, Rab22a, Ppp4r1l-ps, Lsm14b, B230312C02Rik, Col9a3, Birc7, Pex2, Mrps28, ENSMUSG00000082766, ENSMUSG00000098795, Sox2ot,
Zfp267, Gm5148, Pabpc4l, Setd7, Rfxap, Ccna1, 4931419H13Rik, AU022133, Gm25572, Med12l, Gm43570, Miso1, Ssr3, Mir8120, Mlf1, Gm17402, Gm42568, Pdgfc, ENSMUSG00000074513, Mir3093, Gm3764, ENSMUSG00000092876, Mir9-1, Cct3, Tsacc,
Adam15, Zbtb7b, Gm15417, Cks1b, Shc1, Pmvk, Kcnn3, Gatad2b, ENSMUSG00000105350, S100a3, S100a4, ENSMUSG00000105819, Gm15264, Vps72, Gabpb2, Gm16740, Gm128, Prune1, Mindy1, Mcl1, Mtmr11, ENSMUSG00000095701, Gm43534, Pex11b, Gm42957,
Man1a2, St7l, Capza1, Cttnbp2nl, ENSMUSG00000089664, Gm43099, Cfap276, Elapor1, Cdc14a, Sass6, Trmt13, Alg14, Ank2, Gm16958, Cxxc4, Manba, Lamtor3, Gm43689, Kyat3, St6galnac3, Ankrd13c, Ccne2, Rmdn1, Nkain3, Casp8ap2,
Ankrd6, Cnr1, B4galt1, Dcaf12, Ubap1, Fancg, Arhgef39, Shb, Tdrd7, Nans, Tmeff1, Plppr1, Txn1, Zkscan16, Prpf4, Cdc26, Tmem268, Gm11249, Frem1, Bnc2, Rps6, Gm49890, Cyp2j9, Dnajc6, Leprot,
Pde4b, Ttc4, Yipf1, Rab3b, Spata6, Foxd2, Foxd2os, Efcab14, Lrrc41, Uqcrh, C530005A16Rik, Mutyh, Toe1, Ptprf, Tmem125, P3h1, AU022252, Rims3, Gm12922, Maneal, 1700125G02Rik, Rspo1, Gm32371, Meaf6, Gm12932,
Grik3, Gm12933, Ncdn, Dlgap3, Gjb3, Ak2, Yars1, S100pbp, Zbtb8b, Hdac1, Ccdc28b, 1700003M07Rik, Rab42, Trnau1ap, Rcc1, Stx12, Gm13033, Fgr, Ahdc1, Sytl1, Gm29942, Tmem50a, Nipal3, Il22ra1, Gale,
Asap3, Tcea3, Usp48, Pink1, ENSMUSG00000098364, Camk2n1, Akr7a5, Slc66a1, ENSMUSG00000094359, ENSMUSG00000086960, Szrd1, Dnajc16, Casp9, Gm13231, ENSMUSG00000073716, ENSMUSG00000095054, Gm15969, Lzic, Nmnat1, Pik3cd, Spsb1, Gm13091, Klhl21, Espn, Acot7,
Arhgef16, ENSMUSG00000086810, Prkcz, Nadk, Slc35e2, Acap3, Pusl1, Gm16008, Ttll10, Gm13648, Agrn, AW011738, Cdk14, Abcb1b, Gm5106, Dmtf1, Armc10, Fbxl13, ENSMUSG00000086769, Slc4a2, Agap3, Prkag2, Kmt2c, Abhd1, Preb,
Gpn1, ENSMUSG00000107142, Prr14l, Ywhah, Tmem129, Tacc3, Rnf4, Cytl1, Otop1, Wdr1, Rab28, Lcorl, Adgra3, Gm42460, 8030423F21Rik, Gm40304, Rbpj, Tbc1d19, Ube2k, N4bp2, ENSMUSG00000106978, Shisa3, ENSMUSG00000106947, Tec, Gsx2,
Ppat, Paics, Ugt2b34, Utp3, Cox18, G3bp2, Sdad1, Shroom3, Enoph1, Hnrnpdl, ENSMUSG00000092354, Thoc2l, Gbp9, Gbp8, Gbp4, Lrrc8b, Gm26692, Gm9850, Pcgf3, Mn1, Sgsm1, Alkbh2, Gm9936, ENSMUSG00000094377, ENSMUSG00000096243,
Gm42473, Srrm4, ENSMUSG00000080412, Oas1c, Oas1b, Trafd1, Gm42020, Gm15546, P2rx4, Mphosph9, Mtrfr, Ncor2, Mmp17, Zfp11, Psph, Tmem248, Gm6598, Galnt17, Auts2, Castor2, Gm15627, Wbscr25, Bcl7b, Gm16061, Hspb1,
ENSMUSG00000086220, Slc12a9, ENSMUSG00000106476, Mospd3, ENSMUSG00000105408, Nyap1, Spacdr, Zfp157, ENSMUSG00000095016, Actb, ENSMUSG00000045345, Kdelr2, Gm20635, Rac1, Lnx2, Polr1d, Mtus2, Gng11, Pdk4, Lsm8, ENSMUSG00000106874, Ccdc136, Mtpn, Ptn, Tmem178b,
Gm26833, Arhgef5, Gm44731, Cntnap2, Cul1, ENSMUSG00000052241, Gm6443, Zfp467, Osbpl3, Hoxa4, Evx1os, Fkbp14, Thnsl2, Gm1070, Tacr1, Loxl3, Dok1, Rtkn, Vax2os, ENSMUSG00000098591, ENSMUSG00000099263, Nagk, Gm5878, Spr, Sfxn5,
Anxa4, Hmces, Ruvbl1, Gm44236, Nup210, Tmem43, Chchd4, Xpc, Lsm3, Gm45218, Gm20696, Eif4e3, Cntn4, Gm15631, Srgap3, Gm44081, Setd5, Brk1, Tamm41, Efcab12, Plxnd1, 1700069P05Rik, Adipor2, Fbxl14, Wnt5b,
Erc1, Tmem121b, Gm44124, A2ml1-ps, Mir200c, Gm15884, Atn1, Gm45234, Cdca3, Usp5, P3h3, Gapdh, Gm4968, Gm42738, Tead4, Magohb, Gm44958, Gm6266, Bmal2, Far2, ENSMUSG00000086777, Myadm, Prkcg, ENSMUSG00000107620, Ttyh1,
9430041J12Rik, Ppp1r12c, Tnni3, Gm15873, Syt5, Ppp6r1, Gm44878, Cox6b2, Zfp580, Zfp787, Zfp444, Zscan22, Trim28, Ehd2, Sae1, Hif3a, Eml2, Mir330, Exoc3l2, Apoe, Pvr, ENSMUSG00000090075, Zfp180, Tescl, Arhgef1,
Erf, Cic, Hnrnpul1, Shkbp1, Eid2b, Selenov, Timm50, Fbxo17, Sirt2, Nfkbib, Gm44699, ENSMUSG00000109017, Catsperg1, Kcnk6, Yif1b, Sipa1l3, Zfp30, ENSMUSG00000063623, Zfp568, 1700020L13Rik, Wdr62, ENSMUSG00000109509, Gm44662, Scn1b, Uba2,
Gm12758, ENSMUSG00000086526, Chst8, Rhpn2, Klk8, 2310002F09Rik, Klk2-ps, Mybpc2, Nr1h2, ENSMUSG00000109111, Cpt1c, Irf3, Bcl2l12, Tead2, Trpm4, Ppfia3, Lin7b, Ruvbl2, Fut1, Gm45437, Fut2, Ush1c, Ano5, Fancf, Gm27252,
Gm32633, Mtmr10, Gm45212, Gm44752, Igf1r, Pgpep1l, Mrps11, Mrpl46, Hapln3, Mir9-3hg, Zfp710, Sema4b, Fes, Furin, Pde8a, Gm45698, Fah, Fzd4, Ccdc89, Tmem126a, Gm44907, Tmem126b, Dlg2, Ddias, Prcp,
Tenm4, Ints4, Pak1, Tsku, ENSMUSG00000108764, Pold3, Kcne3, Arap1, Or52i2, Trim6, Cckbr, Ppfibp2, Cyb5r2, Ampd3, Rassf10, ENSMUSG00000088671, ENSMUSG00000030664, Sox6, Gprc5b, ENSMUSG00000108452, Mapk3, Tlcd3b, Prrt2, Prr14, Bcl7c,
Mir762, Setd1a, Prss36, Fus, ENSMUSG00000084964, Sec23ip, Gm44672, Nsmce4a, Fgfr2, Ctbp2, Inpp5a, Fuom, Echs1, Bet1l, Ric8a, Gm45785, Rassf7, Mir210, Rplp2, Pnpla2, Chid1, Mob2, Osbpl5, Mrgpre, Mcoln1,
Pnpla6, Rps23rg1, Fcor, Gm39121, Gm45231, Snapc2, Gm7461, Slc9d1, Dcun1d2, ENSMUSG00000107742, ENSMUSG00000110278, Champ1, Erich1, ENSMUSG00000074461, Polb, Unc5d, Rnf122, Nrg1, Ppp1r3b, Gm45469, Fat1, ENSMUSG00000110409, Cyp4v3, Irf2, Gm16675,
ENSMUSG00000110264, 1190028D05Rik, ENSMUSG00000109930, Mfap3l, Gm7432, Tll1, Zfp930, Zfp964, Cilp2, Klhl26, Gm45546, Pgpep1, Use1, Nr2f6, Ankle1, Colgalt1, Hsh2d, Med26, Pou4f2, Gab1, ENSMUSG00000109587, Asf1b, Gm10644, Ier2, Syce2,
Gcdh, Best2, Man2b1, Gpt2, Sall1, Chd9, Gnao1, Psme3ip1, Rspry1, Katnb1, Pdp2, ENSMUSG00000110686, Tsnaxip1, Ranbp10, ENSMUSG00000060019, Chst4, 1700030J22Rik, Mphosph6, ENSMUSG00000074065, Gm26537, Klhdc4, ENSMUSG00000077421, Banp, ENSMUSG00000091952, Mvd,
Trappc2l, Galns, Cdk10, Map3k21, Pard3, Dcun1d5, Dync2h1, Birc2, Yap1, Gm45494, Cep126, Sesn3, Zfp426, Fbxl12, Ubl5, Icam4, Pde4a, Dock6, Ccdc159, Tmem205, Swsap1, Dpy19l1, Gm47772, Kirrel3, Chek1,
Tmem218, Msantd2, Gm16096, Crtam, Gm35835, Thy1, Cenatac, Foxr1, Upk2, ENSMUSG00000060380, Kmt2a, ENSMUSG00000110773, Atp5mg, Gm47964, ENSMUSG00000110997, Cep164, Cadm1, Ncam1, Hoatz, Dnaja4, Gm7395, Cspg4, Cimap1c, Commd4, Rpp25,
Arid3b, Pml, Neo1, B930092H01Rik, Skor1, Ints14, Parp16, Ankdd1a, Rbpms2, Oaz2, Fbxl22, Aph1c, Gm17098, Lactb, Tpm1, Gm47047, C2cd4a, Bnip2, Gm28731, Lipc, Aldh1a2, Rab27a, Onecut1, Lrrc1, ENSMUSG00000099094,
Gclc, Slc17a5, Cdc50a, 4930429F24Rik, Hmgn3, Gm29054, Ibtk, ENSMUSG00000103715, Tpbg, Snx14, Minar1, Pls1, Prr23a1, Acy1, Rbm15b, Tmem115, Hyal2, Gm9917, Sema3b, ENSMUSG00000102324, Camkv, Gm37974, Gpx1, Gm37401, Lamb2,
Impdh2, Gm37714, ENSMUSG00000103785, Ccdc51, Tma7, Gm42433, Cspg5, Cmtm7, ENSMUSG00000052724, Cmtm8, Plcd1, Dlec1, Gm47289, Higd1a, ENSMUSG00000111079, Gask1a, Gm26797, Otud5, Bcor, 5730405O15Rik, Usp9x, ENSMUSG00000081858, Jade3, Uba1, Rhox6,
Rhox7a, Rhox9, Thoc2, Dcaf12l2, Aifm1, Enox2, Dusp9, Spin4, Heph, Hsf3, Gm21986, Cited1, Gm14858, Cdx4, Pbdc1, Trmt2b, Rnf128, Psmd10, Atg4a, Capn6, ENSMUSG00000105967, Fam120c, A230072E10Rik, Gpr173, 3010001F23Rik,
Gm15156, Rai2, Gm15202, ENSMUSG00000087677
